Organism: Homo sapiens
Source: Enrichr library PFOCR Pathways 2023
Set type: genes read from a pathway figure of a published paper
Resource: https://pfocr.wikipathways.org/

Genes (9):
XBP1 EIF2AK4 BECN1 ATG12 EIF2S1 EDEM1 ATF4 BCL2 MAPK8

Gene list: PMC3494587 F12
Study: PMC3494587
